ZNF414 human tf ARCHS4 coexpression
Homo sapiens, Enrichr library ARCHS4 TFs Coexp

Set type: genes whose expression correlates most with the named gene across public RNA-seq samples
Resource: http://amp.pharm.mssm.edu/archs4

Genes (299):
SLITRK2 PCDHB1 ARIH1 PITX1 ZNF26 RP3-455H14.1 ZNG1C KCTD19 TNFSF13B ZSWIM1 RP11-473P24.2 PDE11A TBC1D7 TRIM41 TIMM50 SLITRK4 ABC7-42418200C9.1 RP11-290O12.1 ASPA KB-1980E6.2 SRGAP1 CMB9-22P13.1 RP5-928E24.4 CNR2 CNNM2
ME2 FAM124A HNRNPA1P54 SULT1A1 DNAJB5P1 MIXL1 TTC28 RPS6KA6 MTND4P24 CTD-2521M24.4 HEPACAM HMGN1P14 LPIN3 FAM107A RAD54L2 SIX3 NAALADL2 RP11-1094M14.7 RP1-296G17.3 NEDD4L AP1M1 LRTM1 GCM1 C1orf167 RP11-93O17.2
RHD SLC60A2P1 SENP2 WIPF3 HTATSF1P1 MARVELD3 AC067940.1 CDKL1 EEF1A1P31 NEUROD2 NUCLEOLINP1 ZC2HC1C CIBAR1P2 SLC2A4 AC073065.3 AC006509.7 RHOXF2B FADS3 DNMT3A ATAD3C LIN52 RP11-358L22.2 RP11-346I3.2 MLLT3 ZNF557
FOXP1 RSKR C10orf67 BACH2 AHDC1 DPP6 WNT3 CACNA1A DMAC2L NPFFR1 RP11-43P5.1 TMEM145 COMMD4 SNX22 PLD5 CICP27 RGS16 GABBR2 MYO15A USP27X DPPA4 VRK3 PLEKHA3 GJD2 WNT2B
PIGB PCDHA5 BCDIN3D LRRC69 ALG14 PTGIR KCNJ2 RP11-324H7.1 MTCO1P22 FBXO33 NEK8 RP11-503N18.5 NIFKP4 IL5RA SPATA17 RPGRIP1 SFI1 GMFB SRSF4 ONECUT3 GBP1P1 C4orf36 USP8 HDHD3 TSLIG1
DAW1 UBTFL9 NOVA2 CADM1 SSH1 RPSAP48 ZC3H18 PLAG1 CD47 RPL32P3 AC073055.2 RPL23AP48 NDUFV3 GTF2H5 FGF8 ZNF527 SCUBE1 MAVS LCMT2 APOOL NTNG1 NEUROD1 ZNHIT1 LIPH EYA1
RP4-569D19.5 RP11-229P13.2 MRPS23 RP11-24B13.2 RP11-113I24.1 STPG1 CEP41 TTC39C AC008686.1 MMAB DCUN1D3 PAQR7 RP11-334E6.2 ZNF333 RP1-34L19.1 GPR35 FKBP9P1 MS4A2 IBA57 SCAND2P Z97634.3 MTCYBP18 MARCKSL1P2 MORC2 RNF150
RPS3AP46 MOGAT3 AC008132.13 COG7 ERCC4 SUZ12P1 SCIN KIAA1210 PCDHGA6 SPECC1 GPR83 TRABD2A CPEB1 AVL9 EMX2 RBM22P2 CCNI2 PPARA SLC25A45 SHOX ZNF302 KCNJ15 CTD-2299E8.1 KCNJ3 MYO3B
MED19 HSPA4 ARHGEF26 RP11-292B8.2 ZBTB8A BPNT1 PIAS2 CCDC170 BMPR1B GPR85 ARID3A PAX5 BTN3A2 RAD52 GPLD1 ZNF688 RAB12 TRIM72 RP11-628J14.1 RP11-111M22.2 RP11-617J18.1 MAST4 RP11-10O17.1 RP11-484L7.1 NEGR1
FSCN1P1 MAGED4 NABP1 RP11-154D6.2 RNF24 NOG ZNF70 TTPAL CDIN1 RNF122 PHC3 RIC3 LMOD3 PCNX2 H4C15 LRRC37A IRF2BPL IRF1 CNTLN BTBD7P1 OSBPL6 AC005752.10 MARCHF6 PDGFA LINGO4
CEP43 RP11-350G24.2 MIX23 RASGEF1B SLC25A48 GDPGP1 COA8 HS3ST1 RP11-179A10.2 AFMID U2AF1L4 TRIML2 GTF2IP13 VDAC1P8 APOBEC3D TRIM13 CHST5 C12orf57 MTHFD2P1 NCR1 PDZD7 MEMO1 POU2F3 BROX MACC1
PGBD4 SLITRK5 MYO10 YIPF4 SOST RILPL1 KLHL34 GFPT1 FAM184B MARVELD2 EEF1B2 DNASE1 CACNG2 CSF2RA LYRM1 RP11-694O4.1 SPATA4 NUGGC LYPD4 SCLY GPM6A RP11-354K4.1 CAMK2B RNF168
